Organism: Bos taurus
Source: Gene Ontology annotations
Aspect: biological process
Evidence codes: ISS sequence or structural similarity

Genes annotated directly (1):
- MEF2C (myocyte enhancer factor 2C): involved in, ISS

GO term: cellular response to trichostatin A
Any process that results in a change in state or activity of a cell (in terms of movement, secretion, enzyme production, gene expression, etc.) as a result of a trichostatin A stimulus.
Identifier: GO:0035984
Parent terms: is a response to trichostatin A; is a cellular response to antibiotic; is a cellular response to nitrogen compound; is a cellular response to oxygen-containing compound
